# RP11-589M4.1

Organism: Homo sapiens
Source: miEAA, NPInter mature

microRNAs (7):
- hsa-miR-200a-5p
- hsa-miR-140-3p
- hsa-miR-215-5p
- hsa-miR-141-3p
- hsa-miR-192-3p
- hsa-miR-382-5p
- hsa-miR-320b
